Cul5-RING ubiquitin ligase complex
Xenopus laevis, Gene Ontology annotations

A ubiquitin ligase complex in which a cullin from the Cul5 subfamily and a RING domain protein form the catalytic core; substrate specificity is conferred by an elongin-BC adaptor and a SOCS/BC box protein.

Identifier: GO:0031466
Synonyms: CDL5 complex; CRL5 complex; cullin-RING ligase 5
Parent terms: is a cullin-RING ubiquitin ligase complex
Aspect: cellular component
Evidence codes: IEA electronic annotation; ISS sequence or structural similarity

Genes annotated directly (3):
- spsb3.L (splA/ryanodine receptor domain and SOCS box containing 3 L homeolog): part of, ISS
- rnf7.L (ring finger protein 7 L homeolog): part of, IEA
- lrrc58.S (leucine rich repeat containing 58 S homeolog): part of, ISS
